# positive regulation of intrinsic apoptotic signaling pathway by p53 class mediator

Organism: Sus scrofa
Source: Gene Ontology annotations
Aspect: biological process
Evidence codes: IEA electronic annotation

Any process that activates or increases the frequency, rate or extent of intrinsic apoptotic signaling pathway by p53 class mediator.

Genes annotated directly (3):
- MSX1 (msh homeobox 1): involved in, IEA
- MYC (MYC proto-oncogene, bHLH transcription factor): involved in, IEA
- TP53BP1 (tumor protein p53 binding protein 1): involved in, IEA

Further genes annotated to more specific terms (1):
RPL26

Identifier: GO:1902255
Synonyms: positive regulation of intrinsic apoptotic signaling pathway by signal transduction by p53 class mediator; up regulation of intrinsic apoptotic signaling pathway by p53 class mediator; up regulation of intrinsic apoptotic signaling pathway by signal transduction by p53 class mediator; up-regulation of intrinsic apoptotic signaling pathway by p53 class mediator; up-regulation of intrinsic apoptotic signaling pathway by signal transduction by p53 class mediator; upregulation of intrinsic apoptotic signaling pathway by p53 class mediator
Parent terms: is a positive regulation of signal transduction by p53 class mediator; is a regulation of intrinsic apoptotic signaling pathway by p53 class mediator; is a positive regulation of intrinsic apoptotic signaling pathway
Regulates: positively regulates intrinsic apoptotic signaling pathway by p53 class mediator
Child terms with annotated genes: positive regulation of intrinsic apoptotic signaling pathway in response to DNA damage by p53 class mediator (1)
